U7 snRNA binding
Canis lupus familiaris, Gene Ontology annotations

Binding to a U7 small nuclear RNA (U7 snRNA).

Identifier: GO:0071209
Parent terms: is a snRNA binding
Aspect: molecular function
Evidence codes: IBA biological aspect of ancestor; IEA electronic annotation

Genes annotated directly (2):
- LSM10 (LSM10, U7 small nuclear RNA associated): enables, IBA; IEA
- LSM11 (LSM11, U7 small nuclear RNA associated): enables, IEA; IBA
